Organism: Candida albicans SC5314
Source: Gene Ontology annotations
Aspect: molecular function
Evidence codes: IBA biological aspect of ancestor

Genes annotated directly (1):
- CAALFM_C503370CA (uncharacterized protein): enables, IBA

GO term: myosin heavy chain binding
Binding to a heavy chain of a myosin complex.
Identifier: GO:0032036
Parent terms: is a myosin binding
